PANDAS
Homo sapiens, Enrichr library Rare Diseases AutoRIF Gene Lists

Set type: genes associated with a disease
Resource: https://amp.pharm.mssm.edu/geneshot/

Genes (73):
- ACE (angiotensin I converting enzyme)
- ALPI (alkaline phosphatase, intestinal)
- ASL (argininosuccinate lyase)
- CA2 (carbonic anhydrase 2)
- CAD (carbamoyl-phosphate synthetase 2, aspartate transcarbamylase, and dihydroorotase)
- CD19 (CD19 molecule)
- CD276 (CD276 molecule)
- CD4 (CD4 molecule)
- CENPB (centromere protein B)
- CFP (complement factor properdin)
- COMT (catechol-O-methyltransferase)
- CORT (cortistatin)
- CPT1A (carnitine palmitoyltransferase 1A)
- CRP (C-reactive protein)
- CTSC (cathepsin C)
- CUL5 (cullin 5)
- DBH (dopamine beta-hydroxylase)
- DEFB1 (defensin beta 1)
- DRD2 (dopamine receptor D2)
- DST (dystonin)
- DUOX1 (dual oxidase 1)
- DUOX2 (dual oxidase 2)
- DYNC2H1 (dynein cytoplasmic 2 heavy chain 1)
- F10 (coagulation factor X)
- F2 (coagulation factor II, thrombin)
- FAS (Fas cell surface death receptor)
- FST (follistatin)
- GAL (galanin and GMAP prepropeptide)
- GAPDH (glyceraldehyde-3-phosphate dehydrogenase)
- GATA4 (GATA binding protein 4)
- GFAP (glial fibrillary acidic protein)
- GNL3 (G protein nucleolar 3)
- HPD (4-hydroxyphenylpyruvate dioxygenase)
- ICAM1 (intercellular adhesion molecule 1)
- IL18 (interleukin 18)
- KIN (Kin17 DNA and RNA binding protein)
- KIT (KIT proto-oncogene, receptor tyrosine kinase)
- LIPF (lipase F, gastric type)
- MAG (myelin associated glycoprotein)
- MAP2 (microtubule associated protein 2)
- MBP (myelin basic protein)
- MOG (myelin oligodendrocyte glycoprotein)
- MSC (musculin)
- MYH7B (myosin heavy chain 7B)
- NPY (neuropeptide Y)
- PCNT (pericentrin)
- PDF (peptide deformylase, mitochondrial)
- POLE (DNA polymerase epsilon, catalytic subunit)
- PRKN (parkin RBR E3 ubiquitin protein ligase)
- RAN (RAN, member RAS oncogene family)
- REN (renin)
- RGR (retinal G protein coupled receptor)
- RHD (Rh blood group D antigen)
- RHO (rhodopsin)
- SAT2 (spermidine/spermine N1-acetyltransferase family member 2)
- SELL (selectin L)
- SMPD1 (sphingomyelin phosphodiesterase 1)
- SOX2 (SRY-box transcription factor 2)
- SRY (sex determining region Y)
- STAR (steroidogenic acute regulatory protein)
- TAS1R1 (taste 1 receptor member 1)
- TAS2R1 (taste 2 receptor member 1)
- TAS2R38 (taste 2 receptor member 38)
- TAS2R4 (taste 2 receptor member 4)
- TAS2R42 (taste 2 receptor member 42)
- TAS2R9 (taste 2 receptor member 9)
- TAT (tyrosine aminotransferase)
- TG (thyroglobulin)
- TNF (tumor necrosis factor)
- TSPO (translocator protein)
- VIP (vasoactive intestinal peptide)
- ZFX (zinc finger protein X-linked)
- ZFY (zinc finger protein Y-linked)
